KCMF1 (potassium channel modulatory factor 1)
Homo sapiens, ChEA3 tissue library, colon

Content: genes co-expressed with the factor in samples of this tissue

Co-expressed genes (300):
GNB1, WSB2, USP12, YWHAH, XPNPEP1, MIS12, AAGAB, MAPK6, SLC67A2, VDAC1, HDGF, AHCYL1, PRDM4, B4GALT5, ATAD1, CTBP2, CUL3, RBM4, ADIPOR2, PREP, WAC, CDR2, ZFP91, PAFAH1B1, OXSR1,
TAF5L, IBTK, PGK1, RRAS2, UBP1, MORF4L2, BPNT2, MTX2, RAB1A, DHX32, GTPBP2, WDR45B, LARP4B, CDV3, PSMD5, FAM47E-STBD1, GSPT1, SMG7, CTNNA1, BZW1, TBC1D22B, OSBP, LDHA, RAC1, ACAT2,
ZDHHC5, PPP2CB, LTAP1, COPB1, HTATSF1, EFCAB14, PATL1, OSBPL11, ASB1, ARHGAP42, SNX9, HEBP2, PDCD2, SRP19, AKAP8, IPO8, MCU, USP7, SEPTIN2, UBTD2, NPEPPS, PPP2CA, RRP36, GALNT1, KIAA0232,
DNAJC21, NT5C2, ABHD12, ALDH18A1, ATXN1L, PPARG, PSME4, HNRNPH2, CCDC43, FIG4, NUS1, CNBP, HMGXB4, SRSF9, PPP4R1, TRIM25, SRP68, FBXO11, HNRNPF, YWHAZ, UBE2Z, PTP4A2, CNOT6, CAPN2, ADAM9,
MT-CO1, SEPTIN8, ATP2A2, EPCAM, VDAC2, IDH3B, MAPRE1, MTMR2, ATXN7L3, NT5DC1, MIEF1, EPB41L4B, ARHGAP21, DDX1, ETFA, ERO1A, SLC38A1, MAFG, TAF5, ADNP, HNRNPK, SHLD2, SMG5, SRSF6, JOSD1,
ZBTB5, AGFG1, NUDT5, DYNC1LI2, MRFAP1, WDR1, HDLBP, TIMM17A, RDH14, KRCC1, VCP, LACTB2, FAM110C, STRN, MRPS35, SP1, KHDRBS1, ORMDL1, UBE3B, GDI2, ANKHD1-EIF4EBP3, COP1, UBE2R2, ESD, LNX2,
ATPAF1, VAPB, RAB14, PPP2R2A, PPTC7, ABITRAM, CSNK2A2, GTF2F2, DUSP16, CHD1L, PGAM1, IST1, RAD23B, BAIAP2L1, HNRNPA3, AL022067.1, CMAS, HNRNPUL2, ZNF24, PICALM, UBE2FP1, RAB5A, DESI2, TPI1, UBE2D3,
GNRH1, TATDN2, RANBP9, FAM149B1, PTPN11, ABHD17B, GABPA, MT-CO2, FAM199X, RBM18, NDUFAF1, AIFM1, NGRN, PEX19, UBE2Q1, SEPHS1, PITPNA, ZC3H11A, ATP2C1, RBM17, ATP5F1B, TLK2, PHF10, CCNY, MTCP1,
PHF23, PTBP3, ZBTB14, LASP1, GNL2, COPB2, RAP2C, KDM3B, TRAF4, TWF1, GTF2E2, LSM14A, MAP3K7, ELAVL1, MAP2K4, OTUD3, AIDA, NIPA1, DIAPH1, PNN, TMBIM6, CAPRIN1, RAVER2, ZNF592, ANXA7,
DNAJC7, CS, PRKAA1, ECPAS, NT5C3A, UBE2G1, MT-ATP6, ACTR10, FASTKD5, STK24, BUD13, SLC25A46, DNAJA2, RTN3, PAK2, MRPL45, BZW1P2, GPR180, SMIM30, KDM1B, NETO2, CTD-2010I16.1, JPH1, ZDHHC7, ADPRS,
ABCB10, SRSF3, LRRC1, CRKL, PYROXD1, FOXJ3, GNAQ, SEC11A, COQ2, AC011290.5, NOP9, RALB, LL22NC03-80A10.6, CLTC, ZNF202, HIGD1A, NRAS, DERL1, MORF4L1, YTHDF1, TMEM181, FAM20B, ATMIN, SH2D4A, RAB10,
MT-ND2, CH17-258A22.4, SPIRE1, G3BP2, WWC1, TMCC1, EMP1, MT-ND4, VPS26B, CDC50A, DCAF7, GANAB, RAB3GAP1, ATE1, ZNF189, RAD21, SLTM, SS18L1, GSK3A, LSM12P1, MT-CO3, BLTP3B, UBE2K, SMPD2, C8orf33
